# cellular response to calcium ion

Organism: Homo sapiens
Source: miEAA, miRPathDB GO Biological process mature

microRNAs (7):
- hsa-miR-101-3p
- hsa-miR-139-5p
- hsa-miR-155-5p
- hsa-miR-199a-5p
- hsa-miR-21-5p
- hsa-miR-2277-5p
- hsa-miR-663a
